TAC3 (Homo sapiens): relations recorded in MSigDB transcription factor motif sets

TAC3 has its expression controlled by MAZ; POU2F1; POU3F2; SP3.